# futile creatine cycle

Organism: Homo sapiens
Source: Gene Ontology annotations
Aspect: biological process
Evidence codes: IEA electronic annotation

The phosphorylation and dephosphorylation of creatine in a futile cycle, which dissipates the high energy charge of phosphocreatine as heat without performing any mechanical or chemical work. The futile creatine cycle takes place in thermogenic fat cells and is part of adaptive thermogenesis.

Genes annotated directly (2):
- CKB (creatine kinase B): involved in, IEA
- ALPL (alkaline phosphatase, biomineralization associated): involved in, IEA

Identifier: GO:0140651
Parent terms: is a metabolic process; part of adaptive thermogenesis
